CHEK1 (Homo sapiens): relations recorded in curated interaction databases

CHEK1 interacts with AATF (IntAct/HPRD) [PMID 17157788]; ACE2 (BioGRID) [PMID 37499664]; AKT1 (HPRD) [PMID 12062056]; APP (BioGRID) [PMID 21832049]; ATF1 (BioGRID) [PMID 25852190]; ATM (BioGRID/HPRD) [PMID 10608806, 11390642, 12676583]; ATR (BIND/IntAct/DIP/BioGRID/HPRD) [PMID 10608806, 11390642, 15775976, 17686975, 19330022, 21566061 and 2 more]; ATRIP (IntAct) [PMID 20639859]; ATXN3 (BioGRID) [PMID 28180282]; BAD (BioGRID) [PMID 15736430]; BCL2L1 (BioGRID) [PMID 22617334]; BCL2L14 (IntAct/BioGRID) [PMID 26186194, 28514442, 33961781]; BLM (BioGRID/HPRD) [PMID 15364958]; BRCA1 (IntAct/BioGRID) [PMID 11836499, 17380128, 28430840]; BRCA2 (BioGRID) [PMID 18317453]; BRD8 (BioGRID) [PMID 31753913]; BTG3 (BioGRID) [PMID 23533280, 29735693]; BTRC (BioGRID) [PMID 30428154]; CAPZB (BioGRID) [PMID 35271311]; CBY1 (IntAct/BioGRID) [PMID 27173435]; CCNF (BioGRID) [PMID 33729478]; CDC14B (BioGRID) [PMID 21301228]; CDC25A (BIND/IntAct/DIP/BioGRID/HPRD) [PMID 9278511, 12399544, 12676583, 12759351, 12963847, 15311285 and 3 more]; CDC25B (DIP/BioGRID/HPRD) [PMID 9278511]; CDC25C (BIND/IntAct/DIP/BioGRID/HPRD) [PMID 9278511, 10681541, 11016625, 11390642, 11836499, 12660173 and 11 more].
CHEK1 interacts with CDC37 (IntAct/BioGRID) [PMID 32707033, 33961781, 35271311]; CDC45 (BioGRID) [PMID 25049228]; CDC5L (IntAct/BioGRID) [PMID 20467437]; CDH1 (BioGRID) [PMID 34509474]; CDK1 (IntAct/BioGRID) [PMID 26496610]; CDK5RAP3 (BioGRID) [PMID 19223857]; CDKN1A (BioGRID) [PMID 11896572]; CEP164 (IntAct) [PMID 22863007]; CFTR (IntAct) [PMID 36012204]; CHEK2 (HPRD) [PMID 15647386]; CHRNA9 (IntAct/BioGRID) [PMID 26186194, 28514442, 33961781]; CHUK (HPRD) [PMID 17962807]; CLPB (IntAct/BioGRID) [PMID 32707033, 32877691, 36736316]; CLSPN (IntAct/BioGRID/HPRD) [PMID 12766152, 15707391, 16123041, 16880517, 16963448, 17276990 and 6 more]; CNTN2 (BioGRID) [PMID 15107832]; COPS5 (IntAct/BioGRID) [PMID 21145461]; CSNK2A1 (BioGRID) [PMID 12902976, 15225637]; CSNK2B (IntAct/BioGRID/HPRD) [PMID 12902976, 15225637]; CTSE (IntAct/BioGRID) [PMID 28514442, 33961781]; CUL1 (IntAct/BioGRID/HPRD) [PMID 16137618, 17290223, 19808933, 23109433, 30428154, 34237211]; CUL4A (BioGRID/HPRD) [PMID 16137618, 19276361, 19808933, 23109433]; CYB5R3 (BIND) [PMID 15735702]; DBF4 (BioGRID) [PMID 17276990]; DDB1 (BioGRID) [PMID 19276361, 23109433, 25024738, 28192407]; DDHD1 (BioGRID) [PMID 33961781].
CHEK1 interacts with DENND1A (IntAct/BioGRID) [PMID 27173435]; DGCR8 (BioGRID) [PMID 34188037]; DNAAF11 (IntAct/BioGRID) [PMID 28514442, 33961781]; DNAJB3 (BioGRID) [PMID 33961781]; DNMT1 (BioGRID) [PMID 17991895, 20940144]; DTL (BioGRID) [PMID 23109433, 23533280]; EIF1AD (BioGRID) [PMID 33961781]; EIF4E2 (IntAct/BioGRID) [PMID 27173435]; ERCC6L (IntAct/BioGRID) [PMID 28514442, 33961781]; ERRFI1 (IntAct) [PMID 22505024]; FANCD2 (BioGRID) [PMID 19861535]; FANCE (BioGRID) [PMID 17296736]; FAXC (BioGRID) [PMID 33961781]; FBLN5 (BioGRID) [PMID 33961781]; FBXO6 (BioGRID) [PMID 28180282]; FEM1B (BioGRID) [PMID 19330022]; FUS (IntAct/BioGRID) [PMID 25852190]; FZR1 (BioGRID) [PMID 32345958, 33306668]; GIGYF1 (IntAct/BioGRID) [PMID 27173435]; GINS1 (BioGRID) [PMID 25049228]; GLCCI1 (BioGRID) [PMID 36736316]; H1-10 (BioGRID) [PMID 35271311]; H2AC18 (BioGRID) [PMID 35271311]; H2AC19 (BioGRID) [PMID 35271311]; H2BC5 (BioGRID) [PMID 35271311].
CHEK1 interacts with H3C1 (BioGRID) [PMID 29760279]; H3C10 (BioGRID) [PMID 29760279]; H3C11 (BioGRID) [PMID 29760279]; H3C12 (BioGRID) [PMID 29760279]; H3C2 (BioGRID) [PMID 29760279]; H3C3 (BioGRID) [PMID 29760279]; H3C4 (BioGRID) [PMID 29760279]; H3C6 (BioGRID) [PMID 29760279]; H3C7 (BioGRID) [PMID 29760279]; H3C8 (BioGRID) [PMID 29760279]; HAX1 (IntAct/BioGRID) [PMID 32707033, 33961781, 36736316]; HDAC6 (BioGRID) [PMID 33020410]; HECW2 (BioGRID) [PMID 24163370]; HLA-DRB5 (IntAct/BioGRID) [PMID 26186194, 28514442, 33961781]; HNRNPD (BioGRID) [PMID 26344197]; HSP90AA1 (BioGRID/HPRD) [PMID 16330544, 21566061, 22939624]; HSP90AB1 (IntAct) [PMID 16330544, 22939624]; HVCN1 (BioGRID) [PMID 33961781]; IL13RA2 (IntAct/BioGRID) [PMID 28514442, 33961781]; ILKAP (BioGRID) [PMID 29371914]; JUN (IntAct) [PMID 25609649]; KAT5 (IntAct) [PMID 22863007]; KCTD3 (IntAct/BioGRID) [PMID 27173435]; KEAP1 (BIND) [PMID 15665856]; KIF13B (IntAct/BioGRID) [PMID 27173435].
CHEK1 interacts with KSR1 (IntAct/BioGRID) [PMID 27173435]; L3HYPDH (BioGRID) [PMID 26186194]; LATS2 (BioGRID) [PMID 21118956, 23886938]; LDLRAD1 (BioGRID) [PMID 33961781]; LDLRAP1 (IntAct/BioGRID) [PMID 26186194, 28514442]; LRFN1 (IntAct/BioGRID) [PMID 27173435]; MAPK1 (BioGRID) [PMID 26344197]; MAPT (BioGRID) [PMID 20159774]; MCM2 (BioGRID) [PMID 25049228]; MCM3 (BioGRID) [PMID 25049228]; MCM4 (BioGRID) [PMID 25049228]; MCM5 (BioGRID) [PMID 25049228]; MCM6 (BioGRID) [PMID 25049228]; MCM7 (BioGRID) [PMID 25049228]; MCPH1 (BioGRID) [PMID 16783362]; MDM4 (IntAct/BioGRID/HPRD) [PMID 16163388, 16511572]; MED1 (BioGRID) [PMID 28430840]; MED15 (BioGRID) [PMID 22939629]; MEN1 (IntAct/BioGRID) [PMID 20969866]; MEPE (BioGRID) [PMID 19808933]; MICALL2 (BioGRID) [PMID 36307841]; MSH2 (BioGRID/HPRD) [PMID 15647386]; MSH6 (BioGRID) [PMID 20029092]; MTMR4 (BioGRID) [PMID 28675297]; MTSS2 (BioGRID) [PMID 33961781].
CHEK1 interacts with NAT9 (IntAct/BioGRID) [PMID 28514442, 33961781]; NEK2 (BioGRID) [PMID 15311285]; NEK9 (IntAct/BioGRID) [PMID 20562859, 29262732]; NELL1 (IntAct/BioGRID) [PMID 28514442]; NFATC1 (BioGRID) [PMID 27637333]; NFATC2 (BioGRID) [PMID 27637333]; NFKB1 (BioGRID) [PMID 33024116]; NPM1 (BioGRID) [PMID 19694479]; PARP1 (BioGRID) [PMID 35271311]; PCNA (BioGRID) [PMID 18448427]; PIGM (IntAct/BioGRID) [PMID 21988832]; PKM (IntAct) [PMID 24606918]; PLA2G10 (IntAct/BioGRID) [PMID 28514442, 33961781]; PLA2G6 (BioGRID) [PMID 33961781]; PLEKHA4 (BioGRID) [PMID 31091453]; POLA1 (BioGRID) [PMID 19177015]; PPM1A (BioGRID) [PMID 26344197]; PPP1R12A (BioGRID) [PMID 29262732]; PPP1R15A (IntAct) [PMID 29109149]; PRKAA1 (BioGRID) [PMID 30428154]; PRKCB (IntAct/BioGRID) [PMID 31980649]; PRKDC (BioGRID) [PMID 10608806, 12756247]; PTBP1 (BioGRID) [PMID 26344197]; PTBP3 (BioGRID) [PMID 26344197]; RACGAP1 (IntAct/BioGRID) [PMID 28514442, 33961781].
CHEK1 interacts with RAD23A (BioGRID) [PMID 26296656]; RAD51 (BIND/IntAct/BioGRID/HPRD) [PMID 15665856, 22665067]; RAP2A (BioGRID) [PMID 33961781]; RARA (BioGRID) [PMID 19694479]; RB1 (IntAct/BioGRID) [PMID 17380128]; RELA (BIND/BioGRID/HPRD) [PMID 15775976]; RHOB (BioGRID) [PMID 30297842]; RNF13 (BioGRID) [PMID 35271311]; RNF181 (BioGRID) [PMID 33961781]; RNF7 (BioGRID) [PMID 33961781]; RPA2 (IntAct) [PMID 20639859]; RPS27A (BioGRID/HPRD) [PMID 16137618, 35271311]; SETMAR (BioGRID) [PMID 25024738]; SFN (BioGRID) [PMID 11896572]; SH3PXD2A (IntAct/BioGRID) [PMID 27173435]; SKP2 (BioGRID) [PMID 34237211]; SLX4 (IntAct) [PMID 19596235]; SMAD4 (BIND/HPRD) [PMID 15761153]; SMURF1 (IntAct) [PMID 25249323]; SNRPB (BioGRID) [PMID 34768043]; SNTB2 (BioGRID) [PMID 33961781]; SNW1 (IntAct/BioGRID) [PMID 20467437]; SNX11 (IntAct/BioGRID) [PMID 26186194, 28514442]; SQSTM1 (IntAct) [PMID 20562859]; SRGAP2 (IntAct/BioGRID) [PMID 27173435].
CHEK1 interacts with SRSF2 (IntAct) [PMID 22863007]; TAF1 (BIND) [PMID 12808131]; TARS1 (BioGRID) [PMID 26344197]; TCEAL1 (IntAct/BioGRID) [PMID 26186194, 28514442, 33961781]; TIMELESS (IntAct/BioGRID/HPRD) [PMID 15798197]; TIPARP (BioGRID) [PMID 35439318]; TLK1 (BioGRID/HPRD) [PMID 12660173, 12955071]; TNRC6B (BioGRID) [PMID 24778252]; TOM1 (BioGRID) [PMID 33961781]; TOPBP1 (BioGRID) [PMID 17686975]; TP53 (BIND/IntAct/BioGRID/HPRD) [PMID 10673501, 11896572, 12756247, 15016801, 15364958, 16511572 and 1 more]; TP53BP1 (BioGRID) [PMID 15364958, 17984114]; TRAF4 (BioGRID) [PMID 32357935]; TRIM33 (BioGRID) [PMID 31753913]; TRIM67 (BioGRID) [PMID 36215168]; UBA1 (BioGRID) [PMID 26296656]; UBA2 (BioGRID) [PMID 26296656]; UBA52 (HPRD) [PMID 16137618]; UBB (HPRD) [PMID 16137618]; UBC (HPRD) [PMID 16137618]; UBE2T (BioGRID) [PMID 28162934]; UNC5CL (IntAct/BioGRID) [PMID 28514442]; USP3 (BioGRID) [PMID 29735693]; USP37 (BioGRID) [PMID 34509474]; USP7 (BioGRID) [PMID 21845734, 25086746, 25483066, 26296656, 31601781, 32447346].
CHEK1 interacts with VAV1 (IntAct/BioGRID) [PMID 28514442]; VCP (BioGRID) [PMID 23383273]; VPS13B (BIND) [PMID 15735702]; VWC2L (BioGRID) [PMID 33961781]; WNT6 (BioGRID) [PMID 33961781]; XAF1 (BioGRID) [PMID 19628579]; XIAP (BioGRID/HPRD) [PMID 14759516]; XPO1 (BioGRID) [PMID 12676962]; XRCC5 (BioGRID) [PMID 12756247]; XRCC6 (BioGRID/HPRD) [PMID 12756247]; YWHAB (IntAct/BioGRID) [PMID 20639859, 35271311]; YWHAG (IntAct/BioGRID/HPRD) [PMID 15324660, 20639859, 36931259]; YWHAH (IntAct/BioGRID) [PMID 33961781, 36931259]; YWHAQ (IntAct/BioGRID) [PMID 36931259]; YWHAZ (IntAct) [PMID 20639859]; ZBTB21 (IntAct/BioGRID) [PMID 27173435]; ZBTB34 (BioGRID) [PMID 33961781]; ZEB1 (BioGRID) [PMID 25086746].
CHEK1 is in a complex with CUL1 (CORUM) [PMID 16137618]; CUL4A (CORUM) [PMID 16137618].